# myosin III binding

Organism: Drosophila melanogaster
Source: Gene Ontology annotations
Aspect: molecular function
Evidence codes: IPI physical interaction

Binding to a class III myosin; myosin III is monomeric and has an N terminal kinase domain.

Genes annotated directly (1):
- inaD (inactivation no afterpotential D): enables, IPI with ninaC PMID:10321249

Identifier: GO:0031473
Parent terms: is a myosin binding
